microRNA set: CDC20
Species: Homo sapiens
Database: miEAA, NPInter mature

microRNAs (5):
- hsa-miR-23b-3p
- hsa-miR-371a-3p
- hsa-miR-941
- hsa-miR-93-3p
- hsa-miR-188-3p
